# positive regulation of cold-induced thermogenesis

Organism: Homo sapiens
Source: Harmonizome dataset GO Biological Process Annotations 2025
Set type: biological process
Association: gene-biological process associations from curated gene annotations
Measurement: association by literature curation

Genes (100):
- ACADL (acyl-CoA dehydrogenase long chain)
- ACHE (acetylcholinesterase (Yt blood group))
- ACSL1 (acyl-CoA synthetase long chain family member 1)
- ADCYAP1 (adenylate cyclase activating polypeptide 1)
- ADIPOQ (adiponectin, C1Q and collagen domain containing)
- ADIPOR1 (adiponectin receptor 1)
- ADIPOR2 (adiponectin receptor 2)
- ADRB1 (adrenoceptor beta 1)
- ADRB2 (adrenoceptor beta 2)
- ADRB3 (adrenoceptor beta 3)
- ALMS1 (ALMS1 centrosome and basal body associated protein)
- ALPL (alkaline phosphatase, biomineralization associated)
- APPL2 (adaptor protein, phosphotyrosine interacting with PH domain and leucine zipper 2)
- BSCL2 (BSCL2 lipid droplet biogenesis associated, seipin)
- CAV1 (caveolin 1)
- CCR2 (C-C motif chemokine receptor 2)
- CD36 (CD36 molecule (CD36 blood group))
- CEBPB (CCAAT enhancer binding protein beta)
- CMKLR1 (chemerin chemokine-like receptor 1)
- CNOT3 (CCR4-NOT transcription complex subunit 3)
- CPT2 (carnitine palmitoyltransferase 2)
- CXCR4 (C-X-C motif chemokine receptor 4)
- DBH (dopamine beta-hydroxylase)
- DECR1 (2,4-dienoyl-CoA reductase 1)
- DIO2 (iodothyronine deiodinase 2)
- DYNC1H1 (dynein cytoplasmic 1 heavy chain 1)
- EBF2 (EBF transcription factor 2)
- EHMT1 (euchromatic histone lysine methyltransferase 1)
- ELOVL3 (ELOVL fatty acid elongase 3)
- ELOVL6 (ELOVL fatty acid elongase 6)
- EPAS1 (endothelial PAS domain protein 1)
- ESRRG (estrogen related receptor gamma)
- FABP4 (fatty acid binding protein 4)
- FABP5 (fatty acid binding protein 5)
- FFAR4 (free fatty acid receptor 4)
- FGF21 (fibroblast growth factor 21)
- G0S2 (G0/G1 switch 2)
- GADD45G (growth arrest and DNA damage inducible gamma)
- GATM (glycine amidinotransferase)
- GHRL (ghrelin and obestatin prepropeptide)
- GJA1 (gap junction protein alpha 1)
- GNAS (GNAS complex locus)
- GPR3 (G protein-coupled receptor 3)
- GRB10 (growth factor receptor bound protein 10)
- HADH (hydroxyacyl-CoA dehydrogenase)
- HCRT (hypocretin neuropeptide precursor)
- HDAC3 (histone deacetylase 3)
- HSF1 (heat shock transcription factor 1)
- IGF1R (insulin like growth factor 1 receptor)
- IL13 (interleukin 13)
- IL18 (interleukin 18)
- IL4 (interleukin 4)
- IL4R (interleukin 4 receptor)
- IRF4 (interferon regulatory factor 4)
- JAK2 (Janus kinase 2)
- KDM1A (lysine demethylase 1A)
- KDM3A (lysine demethylase 3A)
- KDM6B (lysine demethylase 6B)
- KSR2 (kinase suppressor of ras 2)
- LCN2 (lipocalin 2)
- LDLR (low density lipoprotein receptor)
- LEP (leptin)
- LEPROT (leptin receptor overlapping transcript)
- LETMD1 (LETM1 domain containing 1)
- LPIN1 (lipin 1)
- MFAP2 (microfibril associated protein 2)
- MFN2 (mitofusin 2)
- OGT (O-linked N-acetylglucosamine (GlcNAc) transferase)
- OMA1 (OMA1 zinc metallopeptidase)
- OXT (oxytocin/neurophysin I prepropeptide)
- OXTR (oxytocin receptor)
- PDGFC (platelet derived growth factor C)
- PEMT (phosphatidylethanolamine N-methyltransferase)
- PER2 (period circadian regulator 2)
- PHOX2B (paired like homeobox 2B)
- PLAC8 (placenta associated 8)
- PPARGC1A (PPARG coactivator 1 alpha)
- PPARGC1B (PPARG coactivator 1 beta)
- PRDM16 (PR/SET domain 16)
- PRKAB1 (protein kinase AMP-activated non-catalytic subunit beta 1)
- PRKAB2 (protein kinase AMP-activated non-catalytic subunit beta 2)
- PRLR (prolactin receptor)
- PROC (protein C, inactivator of coagulation factors Va and VIIIa)
- PTH2R (parathyroid hormone 2 receptor)
- SCD (stearoyl-CoA desaturase)
- SIRT6 (sirtuin 6)
- SLN (sarcolipin)
- SMARCA4 (SWI/SNF related BAF chromatin remodeling complex subunit ATPase 4)
- STAT6 (signal transducer and activator of transcription 6)
- SYK (spleen associated tyrosine kinase)
- THRA (thyroid hormone receptor alpha)
- TRPM8 (transient receptor potential cation channel subfamily M member 8)
- TRPV2 (transient receptor potential cation channel subfamily V member 2)
- TSHR (thyroid stimulating hormone receptor)
- UCP1 (uncoupling protein 1)
- UCP2 (uncoupling protein 2)
- VEGFA (vascular endothelial growth factor A)
- YBX2 (Y-box binding protein 2)
- ZBTB7B (zinc finger and BTB domain containing 7B)
- ZNF516 (zinc finger protein 516)

Link: http://amigo.geneontology.org/amigo/term/GO:0120162
